# ventricle endocardial lining

Organism: Mus musculus
Source: Alliance of Genome Resources curated wild-type expression
Aspect: anatomical structure

Genes expressed here (45):
- Fam124b (family with sequence similarity 124, member B): (TS20, immunohistochemistry) PMID:23285124
- Erg (ETS transcription factor): (TS25, immunohistochemistry) PMID:21060730; (TS22, immunohistochemistry) PMID:21060730; 1 more
- Tek (TEK receptor tyrosine kinase): (TS19, RNA in situ) PMID:8980224
- Emilin1 (elastin microfibril interfacer 1): (TS21, RNA in situ) PMID:12475644; (TS19, RNA in situ) PMID:12475644
- Gata4 (GATA binding protein 4): (TS20, RNA in situ) PMID:9119112; (TS26, RNA in situ) PMID:9119112
- Nos3 (nitric oxide synthase 3, endothelial cell): (TS25, RNA in situ) PMID:18556578; (TS19, RNA in situ) PMID:18556578
- Adgrg6 (adhesion G protein-coupled receptor G6): (TS28, knock-in reporter) PMID:31215653
- Klf2 (Kruppel-like transcription factor 2 (lung)): (TS19, RNA in situ) PMID:36620995
- Brwd1 (bromodomain and WD repeat domain containing 1): (TS20, immunohistochemistry) PMID:12889071
- Sox9 (SRY (sex determining region Y)-box 9): (TS19, RNA in situ) PMID:9119111
- Mir503hg (Mir503, Mir351, and Mir322 host gene): (TS19, RNA in situ) PMID:36929003
- Foxc1 (forkhead box C1): (TS19, knock-in reporter) PMID:10479458
- Irx6 (Iroquois homeobox 6): (TS21, RNA in situ) PMID:11520674; (TS19, RNA in situ) PMID:11335133
- Has2 (hyaluronan synthase 2): (TS21, immunohistochemistry) PMID:24057227
- Postn (periostin, osteoblast specific factor): (TS20, immunohistochemistry) PMID:18313657; (TS21, immunohistochemistry) PMID:18313657
- Notch1 (notch 1): (TS20, RNA in situ) PMID:21402699; (TS21, RNA in situ) PMID:21402699
- Gata6 (GATA binding protein 6): (TS20, RNA in situ) PMID:9119112; (TS26, RNA in situ) PMID:9119112
- Npr3 (natriuretic peptide receptor 3): (TS19, knock-in reporter) PMID:27056912; (TS19, RNA in situ) PMID:27056912
- Lyve1 (lymphatic vessel endothelial hyaluronan receptor 1): (TS25, immunohistochemistry) PMID:18816838
- Dchs1 (dachsous cadherin related 1): (TS19, knock-in reporter) PMID:40497950; (TS26, knock-in reporter) PMID:40497950; 2 more
- Esam (endothelial cell-specific adhesion molecule): (TS21, RNA in situ) PMID:11279107
- Gja4 (gap junction protein, alpha 4): (TS23, immunohistochemistry) PMID:10842360; (TS22, immunohistochemistry) PMID:10842360; 4 more
- Runx1 (runt related transcription factor 1): (TS19, immunohistochemistry) PMID:27389484
- Eng (endoglin): (TS19, immunohistochemistry) PMID:33373688; (TS21, immunohistochemistry) PMID:33373688
- Snrk (SNF related kinase): (TS20, RNA in situ) PMID:12234663
- Plvap (plasmalemma vesicle associated protein): (TS22, immunohistochemistry) PMID:22025255; (TS24, immunohistochemistry) PMID:22782339
- Has1 (hyaluronan synthase 1): (TS21, immunohistochemistry) PMID:24057227
- Bmx (BMX non-receptor tyrosine kinase): (TS20, RNA in situ) PMID:9323053
- Glis1 (GLIS family zinc finger 1): (TS28, immunohistochemistry) PMID:31112420
- Nrg1 (neuregulin 1): (TS21, RNA in situ) PMID:21402699
- Irx5 (Iroquois homeobox 5): (TS23, RNA in situ) PMID:10926765; (TS21, RNA in situ) PMID:11520674
- Hmgn2 (high mobility group nucleosomal binding domain 2): (TS25, RNA in situ) PMID:9727833
- Thbd (thrombomodulin): (TS23, immunohistochemistry) PMID:28306049; (TS21, immunohistochemistry) PMID:28306049; 3 more
- Itgb1 (integrin beta 1 (fibronectin receptor beta)): (TS21, immunohistochemistry) PMID:9019241
- Crabp2 (cellular retinoic acid binding protein II): (TS21, immunohistochemistry) PMID:21409183; (TS20, immunohistochemistry) PMID:21409183
- Ptprm (protein tyrosine phosphatase receptor type M): (TS20, knock-in reporter) PMID:12895029
- Rapgef5 (Rap guanine nucleotide exchange factor (GEF) 5): (TS21, RNA in situ) PMID:31163262; (TS20, RNA in situ) PMID:31163262
- Tmsb4x (thymosin, beta 4, X chromosome): (TS19, RNA in situ) PMID:8634336
- Bcl2a1a (B cell leukemia/lymphoma 2 related protein A1a): (TS23, RNA in situ) PMID:8952545
- Ccn2 (cellular communication network factor 2): (TS20, RNA in situ) PMID:12712324
- Nrp1 (neuropilin 1): (TS22, immunohistochemistry) PMID:22025255
- H19 (H19, imprinted maternally expressed transcript): (TS27, RNA in situ) PMID:31678627
- Has3 (hyaluronan synthase 3): (TS21, immunohistochemistry) PMID:24057227
- Pecam1 (platelet/endothelial cell adhesion molecule 1): (TS23, immunohistochemistry) PMID:33373688; (TS21, immunohistochemistry) PMID:33373688; 6 more
- Insr (insulin receptor): (TS20, immunohistochemistry) PMID:30909860

Further genes annotated to more specific terms (15):
C3, Dll4, Ednrb, Ephb4, Itga6, Kdr, Mib1, Msln, Notch2, Plekhg5, Spire2, Srsf10, Tbx20, Tll1, Wt1

Identifier: EMAPA:32747
Parent terms: is a endocardial lining; part of heart ventricle
Child terms with annotated genes: left ventricle endocardial lining (24); right ventricle endocardial lining (13)
